negative regulation of receptor signaling pathway via JAK-STAT
Homo sapiens, Gene Ontology annotations

Any process that stops, prevents, or reduces the frequency, rate or extent of a receptor signaling pathway via JAK-STAT.

Identifier: GO:0046426
Synonyms: down regulation of JAK-STAT cascade; down-regulation of JAK-STAT cascade; downregulation of JAK-STAT cascade
Parent terms: is a regulation of receptor signaling pathway via JAK-STAT; is a negative regulation of receptor signaling pathway via STAT
Regulates: negatively regulates cell surface receptor signaling pathway via JAK-STAT
Child terms with annotated genes: negative regulation of tyrosine phosphorylation of STAT protein (6)
Aspect: biological process
Evidence codes: IBA biological aspect of ancestor; IDA direct assay; IEA electronic annotation; IGI genetic interaction; IMP mutant phenotype; ISS sequence or structural similarity; NAS non-traceable author statement

Genes annotated directly (16):
- GBP7 (guanylate binding protein 7): involved in, IMP PMID:33408175
- BCL3 (BCL3 transcription coactivator): involved in, IMP PMID:16306601
- MIR146A (microRNA 146a): acts upstream of, IDA (part of cellular response to glucose stimulus; occurs in retinal blood vessel endothelial cell) PMID:28433754
- NF2 (NF2, moesin-ezrin-radixin like (MERLIN) tumor suppressor): involved in, IDA PMID:12444102
- HGS (hepatocyte growth factor-regulated tyrosine kinase substrate): involved in, IDA PMID:12444102
- SH2B3 (SH2B adaptor protein 3): involved in, IMP PMID:20404132
- LEPROT (leptin receptor overlapping transcript): involved in, IDA PMID:18042720
- CAV1 (caveolin 1): involved in, ISS
- MIR9-1 (microRNA 9-1): involved in, IDA PMID:25809226
- PTPRC (protein tyrosine phosphatase receptor type C): involved in, IGI with IL4 (has input IL4; part of negative regulation of interleukin-4-mediated signaling pathway; occurs in B cell) PMID:12574355
- HMGA2 (high mobility group AT-hook 2): involved in, IEA
- SOCS1 (suppressor of cytokine signaling 1): involved in, IMP PMID:25019494; NAS PMID:9727029; ISS; IBA
- ADIPOR1 (adiponectin receptor 1): involved in, IMP (occurs in epithelial cell) PMID:23776679
- VHL (von Hippel-Lindau tumor suppressor): involved in, IMP PMID:23338840
- PIAS1 (protein inhibitor of activated STAT 1): involved in, IDA PMID:9724754; IBA
- SOCS3 (suppressor of cytokine signaling 3): involved in, IMP PMID:25019494; IBA

Genes annotated directly: involved in, IBA (6):
- CISH (cytokine inducible SH2 containing protein)
- PIAS2 (protein inhibitor of activated STAT 2)
- PIAS3 (protein inhibitor of activated STAT 3)
- PIAS4 (protein inhibitor of activated STAT 4)
- PTPN2 (protein tyrosine phosphatase non-receptor type 2)
- SOCS2 (suppressor of cytokine signaling 2)

Complexes and other annotated entities (1):
- hsa-miR-155-5p: acts upstream of, ISS (part of cellular response to hypoxia)

Further genes annotated to more specific terms (5):
PARP14 IL2RG PIBF1 IL7R IL7
